Gene list: Enterovirus B106 full_polyprotein 1..2192
Species: Homo sapiens
Database: Enrichr library Virus-Host PPI P-HIPSTer 2020
Set type: human proteins that interact, or are predicted to interact, with a virus or viral protein
Resource: http://phipster.org/

Genes (123):
SFN STAT1 SIRT1 CFHR2 TRIB3 CD46 HSPA5 NMT1 FBLN7 SRC CDK2 GABBR1 SRPK2 EIF2AK2 SUMO1 SELL RAD23B NPM1 VARS1 ICAM1 DIAPH1 CBX3 DYNLL1 FASLG F13B
EVL EGFR UBC CUL4B C1S CSMD2 C2 APOH ATP1B1 ICAM2 TERF1 PFAS CSNK2A1 CUL1 SVEP1 ARHGEF11 GRB2 EZR UBD TUBA1A CD8A C1R SMAD3 ITSN1 YWHAG
DAAM1 DIDO1 ITGA4 SH2B2 CBX5 CFHR1 SEZ6L2 CFH SELP CSNK2A2 PDE4D SOS2 LILRB2 YWHAB SELE VCAN CFHR5 TRIM28 CFB TERF2 TPO C3 FMNL1 YWHAQ FN1
MEX3C B2M APP YWHAH CSMD1 CD55 SEZ6 EP300 CFHR4 SQSTM1 GSK3B STAT3 FBXO11 C6 EIF2A SUMO2 TARS1 TP53 PAPPA2 YWHAE BRCA1 ENAH CD101 SUSD4 BAG3
MASP2 YWHAZ SRPX SMURF1 CMAS NOTCH1 C4BPA CD8B WASF1 CFHR3 ARHGEF4 ATM LILRB1 ESR1 VCAM1 ELAVL1 DTX3 MDM2 CR2 VSTM2B CSMD3 SEZ6L KIR3DS1
